# regulation of calcium ion transmembrane transport (GO:1903169)

Organism: Mus musculus
Source: miEAA, GO Annotations indirect mature

microRNAs (16):
mmu-miR-127-3p, mmu-miR-298-5p, mmu-miR-339-5p, mmu-miR-380-3p, mmu-miR-384-3p, mmu-miR-3969, mmu-miR-425-5p, mmu-miR-466l-3p, mmu-miR-5098, mmu-miR-5123, mmu-miR-5128, mmu-miR-709, mmu-miR-743a-3p, mmu-miR-743b-3p, mmu-miR-804, mmu-miR-9-5p
